isopentenyl-diphosphate delta-isomerase activity
Bos taurus, Gene Ontology annotations

Catalysis of the reaction: isopentenyl diphosphate = dimethylallyl diphosphate.

Identifier: GO:0004452
Synonyms: isopentenyl-diphosphate D-isomerase activity
Parent terms: is a intramolecular oxidoreductase activity, transposing C=C bonds
Aspect: molecular function
Evidence codes: IBA biological aspect of ancestor; IEA electronic annotation; ISS sequence or structural similarity

Genes annotated directly (1):
- IDI1 (isopentenyl-diphosphate delta isomerase 1): enables, IEA; ISS; IBA
